Set: PMC5649420 F2
Species: Homo sapiens
Database: Enrichr library PFOCR Pathways 2023
Study: PMC5649420
Set type: genes read from a pathway figure of a published paper
Resource: https://pfocr.wikipathways.org/

Genes (10):
BAMBI, EGFR, FYN, LYN, MYD88, PTEN, SMAD4, TGFB1, TLR4, TRAF6
